GO term: mesonephric tubule development
Species: Bos taurus
Database: Gene Ontology annotations
Description: The progression of a mesonephric tubule over time, from its initial formation to the mature structure. A mesonephric tubule is an epithelial tube that is part of the mesonephros.
Identifier: GO:0072164
Parent terms: is a tube development; is a mesonephric epithelium development
Child terms with annotated genes: ureteric bud development (32); anterior mesonephric tubule development (1); posterior mesonephric tubule development (1); mesonephric tubule morphogenesis (17); mesonephric duct development (2)
Aspect: biological process
Evidence codes: IEA electronic annotation

Genes annotated directly (1):
- PKD1 (polycystin 1, transient receptor potential channel interacting): involved in, IEA

Further genes annotated to more specific terms (33):
- A0AAF6ZDH4
- ARG2 (arginase 2)
- BMP4 (bone morphogenetic protein 4)
- BMP7 (bone morphogenetic protein 7)
- CALB1 (calbindin 1)
- CER1 (cerberus 1, DAN family BMP antagonist)
- CITED1 (Cbp/p300 interacting transactivator with Glu/Asp rich carboxy-terminal domain 1)
- CRLF1 (cytokine receptor like factor 1)
- EPCAM (epithelial cell adhesion molecule)
- FGF1 (fibroblast growth factor 1)
- FGF2 (fibroblast growth factor 2)
- FOXJ1 (forkhead box J1)
- GATA3 (GATA binding protein 3)
- GPC3 (glypican 3)
- GREM1 (gremlin 1, DAN family BMP antagonist)
- HES1 (hes family bHLH transcription factor 1)
- HOXA11 (homeobox A11)
- HS3ST3A1 (heparan sulfate-glucosamine 3-sulfotransferase 3A1)
- HS3ST3B1 (heparan sulfate-glucosamine 3-sulfotransferase 3B1)
- NOG (noggin)
- OSR1 (odd-skipped related transcription factor 1)
- PAX2 (paired box 2)
- ROBO2 (roundabout guidance receptor 2)
- SIX1 (SIX homeobox 1)
- SMAD1 (SMAD family member 1)
- SMAD2 (SMAD family member 2)
- SMAD3 (SMAD family member 3)
- SMAD5 (SMAD family member 5)
- SMAD7 (SMAD family member 7)
- TCF21 (transcription factor 21)
- TGFB1 (transforming growth factor beta 1)
- TMEM59L (transmembrane protein 59 like)
- WT1 (WT1 transcription factor)
